GO term: carbonate dehydratase activity
Species: Candida dubliniensis CD36
Database: Gene Ontology annotations
Description: Catalysis of the reaction: hydrogencarbonate + H+ = CO2 + H2O.
Identifier: GO:0004089
Synonyms: carbonic anhydrase activity
Parent terms: is a hydro-lyase activity
Aspect: molecular function
Evidence codes: IEA electronic annotation

Genes annotated directly (1):
- CD36_27840 (uncharacterized protein): enables, IEA
